Dopaminergic neuron:Midbrain
Homo sapiens, Enrichr library CellMarker Augmented 2021

Set type: marker genes of a cell type
Resource: http://biocc.hrbmu.edu.cn/CellMarker/

Genes (98):
VTCN1, CTNNA1, LAMA5, SEMA3B, RHPN2, LAMB2, GPRC5A, DDR1, SACK1H, KRT80, PPIC, PKP3, CCNO, TMEM61, RHOV, ASS1, IGSF3, TMEM139, EPS8L2, KRT19, PTPRU, KRT18, ERBB2, RAB17, S100A14,
NPNT, SACK1B, GPRC5C, GNG12, C19orf33, GPX8, MISP, EGFR, B3GNT3, MSLN, YAP1, NHSL3, S100A13, EFNA1, PRSS8, DNAAF3, MYO5B, FOLR1, GJB3, TSPAN1, EPCAM, KRT7, TMEM125, CLCNKB, C11orf52,
S100A16, SLC44A3, TSPAN12, PRSS22, EPB41L1, TEAD1, DSP, CLDN3, AMOTL2, MAPK15, PTPRF, SCNN1A, KRT17, TEAD3, ITGB6, TOM1L1, SEMA3F, AP1M2, GPR39, SCARA3, PPL, CLDN7, BCAM, MUC1, SFN,
CLDN4, DAG1, KCNK1, CDR2L, KRT8, ATP6V0A4, DSG2, EPHA2, RIPK4, MAL2, ELF3, GRB7, SHROOM3, WWC1, TRIM29, ATP6V1B1, FKBP9, MUC16, ARHGEF16, WFDC2, RHOD, SDC4, SDC1
